calcium-dependent carbohydrate binding
Xenopus laevis, Gene Ontology annotations

Binding to a carbohydrate in the presence of calcium.

Identifier: GO:0120153
Parent terms: is a carbohydrate binding
Aspect: molecular function
Evidence codes: ISS sequence or structural similarity

Genes annotated directly (1):
- colec11.L (collectin subfamily member 11 L homeolog): enables, ISS
